Organism: Homo sapiens
Source: miEAA, GO Annotations indirect mature

microRNAs (1):
hsa-miR-335-5p

microRNA set: S-adenosylhomocysteine metabolic process (GO:0046498)
